# chromosomal DNA methylation maintenance following DNA replication

Organism: Xenopus laevis
Source: Gene Ontology annotations
Aspect: biological process
Evidence codes: IDA direct assay; ISS sequence or structural similarity

The process that maintains methylated cytosine in newly synthesized DNA following DNA replication. After the establishment of novel DNA methylation marks, the newly created patterns must be faithfully transmitted by maintenance DNA methyltransferases during cell division.

Genes annotated directly (3):
- dnmt1.L (DNA methyltransferase 1 L homeolog): acts upstream of or within, IDA PMID:26774338
- dnmt1.S (DNA methyltransferase 1 S homeolog): acts upstream of or within, ISS
- uhrf1.S (ubiquitin-like with PHD and ring finger domains 1 S homeolog): acts upstream of or within, IDA PMID:24013172

Identifier: GO:0141119
Synonyms: DNA methylation maintenance following cell division; DNA methylation maintenance following DNA replication; genome methylation maintenance following DNA replication
Parent terms: is a chromatin organization
